# TG(24:0/20:1(11Z)/18:3(9Z,12Z,15Z))

Organism: Homo sapiens
Source: Harmonizome dataset HMDB Metabolites of Enzymes
Set type: metabolite
Association: protein-metabolite associations by manual literature curation
Measurement: association by literature curation

Genes (34):
APOA1 APOA4 APOA5 APOB APOC3 APOE CD36 CEL CES1 CETP CPT1A CPT1B CPT2 DGAT1 DGAT2 LIPA LIPC LIPE LIPF LIPG LPL MGLL MOGAT1 MOGAT2 MOGAT3
MTTP P4HB PLB1 PNLIP PNLIPRP1 PNLIPRP2 PNPLA3 PNPLA4 SLC27A1

Link: http://www.hmdb.ca/metabolites/HMDB47286
